Organism: Aspergillus nidulans FGSC A4
Source: Gene Ontology annotations
Aspect: biological process
Evidence codes: IEA electronic annotation

Genes annotated directly (1):
- ANIA_07499 (putative sister chromatid cohesion protein Mis4): involved in, IEA

GO term: chromatin looping
A chromatin organization process that starts with the loading of an extrusion motor (by an SMC family complex) onto the chromatin, followed by chromatin extrusion that stops at loop anchoring sites on the chromosome.
Identifier: GO:0140588
Synonyms: chromatin loop assembly; DNA loop extrusion
Parent terms: is a chromatin organization
